Organism: Mus musculus
Source: Enrichr library MGI Mammalian Phenotype 2017
Set type: genes associated with a phenotype

Genes (15):
Bmal1, Cstb, Inhbb, Aire, Prmt3, Lgr4, Spns2, Adam17, Socs1, Eda, Myh9, Limk2, Nrtn, Camp, Foxn1

Gene list: MP:0001313 increased incidence of corneal inflammation
